# recycling endosome

Organism: Homo sapiens
Source: Harmonizome dataset GO Cellular Component Annotations 2023
Set type: cellular component
Association: gene-cellular component associations from curated gene annotations
Measurement: association by literature curation

Organelle consisting of networks of 60nm tubules organized around the microtubule organizing centre in some cell types. They transport molecules (e.g., receptors, transporters, lipids) derived from endosomes, the Golgi apparatus, or the cytoplasm to the plasma membrane. Transported molecules may be recycled for reuse, or may be newly synthesized. (Gene Ontology, GO_0055037)

Genes (160):
ABCB11, ABCG1, AKAP5, AP1G1, APP, ARF6, ARFGEF2, ATG9A, ATG9B, ATP11A, ATP11B, ATP11C, ATP13A3, ATP13A4, ATP9A, AVL9, B2M, BACE1, BAIAP3, BOK, CD22, CD274, CFTR, CLCN3, CLCN4,
CLIP3, CLN3, CLTCL1, CMTM6, COMMD1, DENND6A, DENND6B, DYNC1I1, EHD1, EHD2, EHD3, EHD4, ENTR1, ENTREP1, F3, FCHSD1, FCHSD2, FZD7, GGA3, GPER1, GPR161, GRIA1, GRIPAP1, HFE, HLA-A,
HLA-B, HLA-C, HLA-E, HLA-F, HLA-G, LAMP5, LDLRAP1, LMTK2, LTF, LZTR1, MCTP1, MELTF, MICALL1, MICALL2, MYL1, MYO5A, MYO5B, NDRG1, NEU3, NSG1, OCRL, OPTN, OR2A4, PACSIN2, PDIA3,
PDLIM4, PHETA1, PHETA2, PLA2G3, PLEKHA3, PLEKHJ1, RAB10, RAB11A, RAB11B, RAB11FIP3, RAB11FIP4, RAB11FIP5, RAB12, RAB13, RAB14, RAB17, RAB25, RAB29, RAB35, RAB4A, RAB4B, RAB8A, RAB8B, RAC1, RAN,
RAP2A, RAP2B, RAP2C, RASSF9, RELCH, REP15, SCAMP1, SCAMP2, SCAMP3, SCAMP4, SCAMP5, SLC11A2, SLC30A10, SLC31A1, SLC36A2, SLC39A4, SLC9A3, SLC9A5, SLC9A6, SLC9A7, SLC9A9, SLC9B2, SNF8, SNX18, SORL1,
STX12, STX6, STX7, STX8, SYT11, TBC1D12, TBC1D14, TBC1D17, TFRC, TMEM230, TNF, TPCN1, TPP1, TUBA1A, TUBG1, TUBGCP4, ULK1, USP6, VAMP3, VAMP8, VIPAS39, VPS16, VPS50, VPS51, VPS52,
VPS53, VTI1B, WASH2P, WASH3P, WASH4P, WASH6P, WASHC1, WIPF3, ZDHHC2, ZFYVE27

Link: http://amigo.geneontology.org/amigo/term/GO:0055037
